Organism: Mus musculus
Source: DIANA-TarBase v9

Targets supported by HITS-CLIP (2):
Mlec, Sh3bp2

microRNA: mmu-miR-7011-5p
